Set: PMC7648632 F1
Species: Homo sapiens
Database: Enrichr library PFOCR Pathways 2023
Study: PMC7648632
Set type: genes read from a pathway figure of a published paper
Resource: https://pfocr.wikipathways.org/

Genes (10):
CDK4 EGFR ATM GSK3B CMTM6 CMTM4 CDH1 SPOP CDK6 TCF4
